Organism: Homo sapiens
Source: Harmonizome dataset Virus MINT Protein-Viral Protein Interactions
Set type: viral protein
Association: protein-viral protein associations from curated protein interaction studies
Measurement: association by literature curation

Genes (20):
CREBBP, RARB, PSMC3, TRRAP, DYRK1B, CCNA1, CTBP1, RB1, KAT2A, TAF1, TBP, POU5F1, MED28, PSMC5, PSMC6, RBL2, RBL1, KAT2B, EP300, ZMYND11

Gene set: P03255
viral protein derived from Human adenovirus 5 (Virus MINT)
